Organism: Homo sapiens
Source: miEAA, miRTarBase mature

microRNAs (147):
- hsa-miR-934
- hsa-miR-5580-3p
- hsa-miR-552-5p
- hsa-miR-589-5p
- hsa-miR-4777-5p
- hsa-miR-660-5p
- hsa-miR-1185-1-3p
- hsa-let-7i-5p
- hsa-miR-208b-3p
- hsa-miR-181d-5p
- hsa-miR-22-5p
- hsa-miR-106a-5p
- hsa-miR-3684
- hsa-miR-146a-5p
- hsa-miR-3609
- hsa-miR-568
- hsa-miR-27a-3p
- hsa-miR-197-3p
- hsa-let-7b-5p
- hsa-miR-5011-5p
- hsa-miR-570-5p
- hsa-miR-499a-5p
- hsa-miR-6083
- hsa-miR-379-3p
- hsa-miR-5700
- hsa-miR-643
- hsa-miR-526b-3p
- hsa-let-7a-5p
- hsa-miR-125b-5p
- hsa-miR-518d-5p
- hsa-miR-8076
- hsa-miR-186-5p
- hsa-miR-331-3p
- hsa-miR-5692a
- hsa-miR-26a-5p
- hsa-miR-4432
- hsa-miR-570-3p
- hsa-miR-18a-3p
- hsa-miR-5583-5p
- hsa-miR-200b-3p
- hsa-let-7f-2-3p
- hsa-miR-190a-3p
- hsa-miR-7153-5p
- hsa-miR-641
- hsa-miR-519a-5p
- hsa-miR-335-3p
- hsa-let-7d-5p
- hsa-miR-1297
- hsa-miR-4509
- hsa-miR-20a-5p
- hsa-miR-548ah-5p
- hsa-miR-181c-5p
- hsa-miR-519b-5p
- hsa-miR-518f-5p
- hsa-miR-548ba
- hsa-miR-101-5p
- hsa-miR-4677-5p
- hsa-miR-622
- hsa-let-7e-5p
- hsa-miR-4517
- hsa-miR-4699-3p
- hsa-miR-5591-3p
- hsa-miR-4500
- hsa-miR-193b-3p
- hsa-miR-2116-5p
- hsa-miR-4458
- hsa-miR-8087
- hsa-miR-3924
- hsa-miR-624-3p
- hsa-miR-548ai
- hsa-let-7f-5p
- hsa-miR-3646
- hsa-miR-17-5p
- hsa-miR-488-5p
- hsa-miR-200c-3p
- hsa-miR-4775
- hsa-miR-892b
- hsa-let-7g-5p
- hsa-miR-1185-2-3p
- hsa-miR-4716-5p
- hsa-miR-223-5p
- hsa-miR-519c-5p
- hsa-miR-429
- hsa-miR-590-3p
- hsa-miR-4738-3p
- hsa-miR-448
- hsa-miR-98-5p
- hsa-miR-20b-5p
- hsa-miR-1294
- hsa-miR-323a-3p
- hsa-miR-202-3p
- hsa-miR-380-3p
- hsa-miR-411-3p
- hsa-miR-4465
- hsa-miR-3662
- hsa-miR-888-5p
- hsa-miR-577
- hsa-miR-3651
- hsa-miR-1298-5p
- hsa-miR-4714-3p
- hsa-miR-548ag
- hsa-miR-6074
- hsa-miR-4796-3p
- hsa-miR-3185
- hsa-miR-3617-5p
- hsa-miR-8084
- hsa-miR-511-3p
- hsa-miR-3129-3p
- hsa-let-7c-5p
- hsa-miR-523-5p
- hsa-miR-548c-3p
- hsa-miR-208a-3p
- hsa-miR-6750-3p
- hsa-miR-1537-3p
- hsa-miR-193a-3p
- hsa-miR-181a-5p
- hsa-miR-4307
- hsa-miR-6502-3p
- hsa-miR-4528
- hsa-miR-93-5p
- hsa-miR-15b-3p
- hsa-miR-26b-5p
- hsa-miR-29a-5p
- hsa-miR-526a-5p
- hsa-miR-1284
- hsa-miR-587
- hsa-miR-519d-3p
- hsa-miR-518e-5p
- hsa-miR-106b-5p
- hsa-miR-181b-5p
- hsa-miR-4795-3p
- hsa-miR-1255b-2-3p
- hsa-miR-522-5p
- hsa-miR-27b-3p
- hsa-miR-4744
- hsa-miR-5583-3p
- hsa-miR-4316
- hsa-miR-4495
- hsa-miR-5683
- hsa-miR-297
- hsa-miR-3688-3p
- hsa-miR-1244
- hsa-miR-3169
- hsa-miR-520c-5p
- hsa-miR-146b-5p
- hsa-miR-576-3p
- hsa-miR-5697

microRNA set: PMAIP1
